YES1 (YES proto-oncogene 1, Src family tyrosine kinase)
Homo sapiens, KEA3, STRING library

Content: functional partners from STRING

Associated proteins (1597):
SMO, CBLB, GRAP, MYC, TESC, FGF5, CERS1, RUNX2, PIGR, GDF7, USH1C, FKBP14, APC2, KDELR3, H3C11, IRS4, MEGF6, ABI3, IGF2, AXIN2, TFRC, IRS1, INHBB, NF2, SLIT2,
KIF11, MYL12A, CACNA1D, KCNU1, LRRC1, EREG, FGF2, TRPV6, PPP2R5B, TNS1, CD44, RGS3, GDF5, PTPRK, IGF1, REM1, TSSK6, AKT2, PARP1, ITGA6, DNM3, LCP2, H4C12, CLIC2, ZFPM2,
CAPZA2, PARD6A, CARHSP1, IGLL5, ARL4A, EFNA1, TSSK1B, LRRC15, ARRDC3, PALLD, GRAPL, RNASEL, CSN2, H4C9, PIK3CD, ARRB2, BCL2L1, RAPGEF1, ESCO2, ABL1, ERAS, MYLK, INSR, H4C3, TRPC1,
NPIPB3, SP1, ARPC1B, PPP3CA, GP6, KIF7, PARD6G, EFNB3, UBE2I, FCGR3A, DOK6, SMCHD1, ACTL6B, ARHGAP5, NTF3, SH3PXD2A, PPM1N, CFAP53, GNG13, ANKRD10, MMP16, TAF7, PSMA1, BLTP2, ARHGAP35,
STAM2, PPP2R5E, CTNNA1, LYN, NCKAP1, SLC26A2, FFAR1, GLI3, CNN3, TSPAN6, RCC1, FRAT1, CELF2, ARL16, TLR3, KIF20A, RAB14, LONRF2, CD80, MON2, FGF22, ADAM15, SMAD4, RGS8, KIF15,
ANK2, UBE2E2, STAT6, DOCK1, EFNA2, RRAS, PEX11G, MMP10, RSU1, CAMKK1, ZBP1, EPHA3, RGS9, UBE2W, MAGI3, PALS1, TANC1, CABYR, KLF6, CDK5, NHERF1, POTEJ, CDK1, RGS4, ARF6,
FZD1, MTOR, PPP2CB, ANK3, G3BP1, PTPRT, GRIN1, MAGEB16, ARL8A, PARD3, GPX1, LRP8, EIF4G1, CDC34, PTPRC, PARP2, CYTIP, ITPKC, PDZD7, INPP5E, RHOT1, IGDCC3, PADI3, TCF7L2, AKT1,
RPL10, NTF4, PPP2R1B, E2F1, ESR1, HMCN1, INTS1, DUSP22, CDK2, RAB39A, MAP3K6, PTPN22, RHOBTB2, PTPN9, IL12RB1, SIL1, PDCD6IP, EYA1, BECN1, THRA, CCNB1, ATAD2B, CDCP1, RASD2, MAL2,
GAB4, NGF, GDF2, TGFB2, MAP3K3, PLCD4, YWHAZ, PPP2R5C, TFCP2, EVL, PPEF2, RAB13, TSR1, MMP27, SYNJ1, LRIG1, FGF11, MAP1LC3B2, CLIC3, CETN2, HUNK, IL6, GDF15, CALM1, PTPN18,
MIB2, WEE1, MKI67, FRMPD2, DOK7, UBE2N, STXBP5, LGR5, H4C1, SMARCA4, DUSP8, TNKS2, CD28, CELF1, GSTA5, APP, KSR1, BYSL, WHRN, UNC80, EDNRA, DLG5, F2, WNT4, CASK,
FYN, PPP2R2A, FXR2, MMP7, KCNMA1, COLEC12, SMARCC1, CCR1, ZAP70, NTN1, CDH5, FLNA, STAT5B, POTEI, EPS15, NEDD9, RAC2, PPP4R1, CLEC2D, ARL14, KAT2B, PPP2R5D, MAPK13, TLR2, DBN1,
ARL9, HSPB1, NECTIN2, DUSP4, PTPRR, VASP, JUP, CBL, PPA2, MRPL16, TP53BP2, PLD1, CD247, RAP2C, LNX2, ERGIC2, FLOT1, SMARCC2, RRAD, PRKACB, SMAD5, NODAL, MYCN, AGRN, BMP15,
DNM2, SHC4, BAZ1A, PDZRN4, PTPN21, RPL10L, REL, PLEC, H4C5, CCNE2, ADRA2C, CENPC, SEC22B, KAT2A, PLCG2, PPP6C, TSSK4, ZYX, ARK2C, KIF16B, ATP7A, ZFYVE1, IGHV3-15, CSK, ETS1,
SOCS3, RHOV, FAT1, NCAM1, RHOF, SOCS7, TLR6, RAD21, ARL13B, RASA1, RALA, CFTR, EPHA6, RAI14, SH3PXD2B, DOK3, PAK4, YWHAG, CARNS1, DSTN, H4C14, PLEKHA2, YWHAH, CLIP4, PTPN13,
TMEM47, SKP2, ANKRD1, PTPN5, RBPJ, CLINT1, TCAF1, INPP5B, FGF3, LIN7C, PRKACA, AXIN1, DIAPH3, RNF14, SETD1A, PTK2B, PAFAH1B1, PAK3, VAV3, CFL1, RAD51D, ILF2, SFN, STX17, SNAP23,
AIP, AIF1L, MAP6, PDPK1, IL16, CAMTA1, FGF16, ACTL6A, H3-3A, GJA3, RAP2B, CACNA1S, PI3, CLNK, SRC, DHFR2, RAB2B, LOC102724560, ZC3H12C, RAB7A, BCAR1, PRNP, SH2B2, UBE2B, FAF2,
EFNB1, SMAD2, TBKBP1, PTPN14, LRIT3, PLAGL2, RELN, ITGA3, PTPRO, ANK1, LRRC7, BRD2, PTPN1, DDX41, INPP5K, UCK2, CENPE, HAUS3, CSF1, OCLN, CAMK2A, CYP51A1, DIAPH1, MATK, PECAM1,
ERBB2, DNAJC6, H3C2, PLCH2, MET, CDC20, SAMSN1, BRDT, UBE2S, ALOX5, WDR18, WNT9A, LATS1, CXCR4, TM9SF3, RHO, SASH3, NRG2, EYS, GTF3A, H4C11, MMP11, FGR, PIK3R3, CHKA,
FASLG, GRB2, TBX3, CD4, STAT1, SLC25A21, PHLPP2, DSCAML1, ATP1A1, TM4SF4, ATXN2, F12, APOA4, EFNA3, HEG1, BLNK, ZNF514, ZNFX1, INPP5J, NIM1K, PLEK, PIK3CB, OSR2, TEAD2, CCDC186,
WWC1, NHERF2, PATJ, IQSEC1, KRAS, RASGRF2, TJP1, SHC1, PTPRD, TP73, RERGL, JUN, PBX3, ERBB4, PPP1CA, PRKAG2, ENO2, GPN2, IL21, RET, ARL4D, ROS1, AP4E1, MARVELD3, MAPK14,
VCAM1, ANKRD2, RDX, SLA, DECR1, ETNK1, RGS19, DYRK1A, ELOVL4, PPP3CC, MIB1, UGP2, MSH2, EPHA5, PPT1, PTP4A3, HCK, MYH14, TJP3, DUSP6, EPRS1, PIM2, PTPN11, DAB1, DOK4,
ANKRD12, STAT3, AJUBA, MMP15, CXADR, FRMD6, MEX3C, LAPTM4B, PLCB2, FGF9, NDC80, ARL4C, TRAF3, UBE2T, NRG4, CSNK1A1, EPS8L2, GAS7, ALG1L2, TMPRSS2, CSNK2B, H4C4, CCN2, NSUN2, KIF20B,
PLCL1, FKBP9, TYMS, EPHA4, ITSN2, VLDLR, SEC23A, CTBP2, GSTA3, DLG3, MAPK12, ZNF322, TEAD3, HIPK2, PPP3CB, BTC, UBE2R2, PTPN12, ZNF618, UAP1, METAP1D, SLC37A1, CREBBP, PIK3C2A, PPP2R5A,
TRAF6, LEFTY2, PDZD11, GNRH1, SSH3, TNS3, TEC, PPP2R2D, STAT5A, PPP2R1A, MYO15A, E2F5, ALG11, PICK1, PLAG1, ZNF445, PPTC7, XK, CBLC, YAP1, SP9, SLC67A1, GATD1, GAPDHS, ADAMTS6,
PTGER2, WWC2, ARL17B, PIK3R2, MPDZ, HMCN2, SPRY3, FMN1, DYRK2, CACNA1C, FNBP1L, FAT4, NOS3, SERPINB2, PKP4, KIF2C, RGS5, LNX1, GSTM3, CAV3, PPM1E, DAAM2, ERVW-1, PTK2, MAPK15,
TTC34, DYNC1H1, RRAS2, COL4A6, FRAT2, TLR1, PLCD1, FAM149A, INS-IGF2, ZNF117, FGFR3, MYL5, FGF12, PPP4C, WNT5A, PIK3CA, ARL11, BIRC5, DVL3, EPHB2, ENO4, NUMBL, TGFB1, FAM174C, CARD16,
KIF4A, METTL4, RND1, FKBP1B, PARD6B, TIAM1, BMP7, INHBC, NGEF, ENOSF1, RAB11A, PDZRN3, SNCA, MELK, NFKBIB, ARL1, RACK1, GUK1, GOLGB1, KIAA1614, NOTCH3, RGS16, SYNJ2, UBE2L6, DNM1,
XCR1, PIM1, TLR4, SLAMF1, PIK3CG, E2F7, GNPNAT1, PTPRE, ACTR3B, GAK, CETN3, MAP2K7, SIAH2, FOXP2, BMP4, INHBA, UACA, PICALM, FSCN1, PTPRB, PDP1, PPP2CA, HSP90AB1, JAM3, UNC79,
TRIB3, USP32, GAPDH, MOB1A, SACK1D, CAMK2B, CRK, E2F3, KIF14, AHNAK, ZNF22, EFNB2, FZD10, RGS20, PAIP1, SSH1, DLG2, SYK, TRAP1, SRCIN1, PAPLN, BAD, E2F2, CD79B, BLK,
RHOA, ITSN1, PRKAA1, PTPRN2, NABP1, EYA4, PPP1R12B, RABL2A, RASL11A, RGS21, H3C3, BIRC6, RICTOR, USP14, SHB, PAG1, CACNA1F, KLF8, RHOU, RAP1GDS1, AAMP, SYNJ2BP, PLCL2, ARL5A, CLIC6,
JRKL, POTEE, DERL3, ARHGDIG, RGS12, PAK2, DOK2, PTPRN, AURKA, INPPL1, H3C8, GRIN3B, DERL1, NCSTN, DSCAM, PLCE1, LLGL2, MMP25, SPRR2A, CGN, ARAF, NKD1, DDX55, PACSIN3, MAP3K15,
LRIG3, BRD3, RAB2A, SOS1, NME8, CD2AP, CDC25A, UBXN10, MST1R, INF2, HAX1, NHERF4, VWF, BTRC, GYS2, RHOT2, FZD5, KDM5B, UBE2D4, COL4A1, RGS10, ZFYVE19, ALDH18A1, H3-7, JAK2,
PFN2, ZNF540, PTPN20, SOCS5, PAK5, APC, FAS, GFUS, DIRAS2, FCER1G, RAC3, PPP5C, DNAJC27, RHOB, NRAS, BUB1B-PAK6, NRG1, STAT2, ZEB1, CDKN2A, ARCN1, YWHAE, H3-5, CLIC4, FGF17,
AFDN, IL4I1, ADAM12, PTPRF, RTTN, H2BC1, FGFR4, AR, DST, ARHGAP4, GNG12, H4C15, RAB4B, LEFTY1, PIDD1, HSP90B1, ARF5, UBE2D1, FCGR2A, RPS6KB1, TP53, JAG1, UNC5C, RIT2, PIK3C2G,
JAK1, KCNE2, TTC28, PTPN7, CCND1, RGS17, PTP4A1, BTK, GDF3, MMP9, UBE2D2, HES1, RECK, CAMK2D, CD3G, RAD51C, ABI2, SOCS6, CASKIN2, ARHGEF7, TRPV2, LGR4, CRIPTO, CDH17, ROBO1,
AFG3L2, OGT, REN, DIRAS3, ZNF622, CALM3, AZI2, MMP24, FOXG1, PRKCE, LPXN, CORO6, PPP1CB, FKBP8, RGS2, ARL8B, CTNND2, HELZ2, DNMT3A, HCLS1, STAT4, DYNLT1, MAPK8IP3, VCL, ITGB3,
BPTF, NMRK1, GRK2, PFN1, NPHS1, DLG4, FKBP3, THOC1, PI4KB, SOX2, AGT, GOPC, RAF1, ACTR3, MYL12B, SGK3, DDX56, RHOD, ANP32B, DMC1, LIMA1, GATA6, UAP1L1, ARHGEF12, ZBTB14,
RAB7B, UBE2J1, TSSK3, FRS3, KIFC3, ARVCF, H4C8, VCAN, CD81, PTPA, RASGRP1, EPHA1, DVL1, FGF6, FKBP2, ARL6, KHDRBS2, FN1, CNKSR2, BCL11B, OLIG1, PRKCD, NEDD4, SH3D19, RND3,
PADI2, MSTN, TAF7L, NFATC1, GDF1, MYO10, GEM, PAK1, TRPC4, H4C2, PIK3C2B, ITK, DICER1, INS, HNRNPH1, EPHA2, SHCBP1, TOM1L1, MARVELD2, XRCC3, RYK, SHROOM3, STK40, KDM5C, AMOTL1,
PLS3, MPP2, SHANK1, FAM91A1, GJA1, SIAH1, RIPK4, ITPKB, BMX, CTLA4, FZD8, PTPN3, PLCZ1, MMP17, PDP2, ITGA2, FKBP15, CTNND1, PTPRU, DUSP7, MYB, SHH, MAP2K4, KCTD3, CC2D1A,
PP2D1, UNC119B, PPP1CC, ITGB2, WNT1, FCGR1A, CDKN1B, SH2D1A, SP8, FGF4, GRAP2, MAP3K5, IGHV4-38-2, AMOTL2, IGHV3-11, IL2, IQGAP1, CCR2, FKBP11, MYH10, RAD51B, TEAD4, PAX6, RAB25, FCHO2,
MBP, GSK3B, NIPSNAP1, MAP2K5, SNN, DHFR, PPEF1, CAPZA1, CD40, PTPRJ, ADCYAP1, SEH1L, SLC37A2, FXR1, CHEK1, RNF111, RNF145, CRKL, MAP2K2, FKBP4, ILK, FZD6, RESP18, AKT3, CAPN2,
GRIN3A, ZMYND11, NEO1, CDC37, FHDC1, YWHAQ, NBR1, ARRDC2, WDR64, SASH1, STK11, RASL11B, HMGB1, INHBE, ARF1, HSPBP1, PRKCH, CLEC18C, WBP2, JAK3, FES, CTTN, GRB7, EFNA5, FKBP5,
SH3BP2, CALM2, CFAP61, SFRP2, PTPRM, BMP6, PXN, EIF1AD, PPM1B, BRAF, SHANK2, SOS2, HACE1, PPM1G, PALS2, CLK2, RTL1, MAPK10, RAD51, KLF4, CCDC178, PGR, UPK3A, UBE2K, CAMK2G,
SPTBN2, FZD9, RASL10A, PLCG1, CAV2, MGST1, H4C13, BRD4, ARRB1, MAP2K1, PLD2, ERBB3, CLUL1, UBA6, RASL10B, PIM3, VPREB1, SHC3, CYFIP1, MAPKAPK5, EFS, PTPRG, SPTBN1, ASTN2, DLG1,
ALG2, HGS, FKBP1C, E2F4, CAP2, S1PR1, CLIC1, ACSL3, PTPRH, CCN1, TLR7, MAPK11, PARD3B, HSPB2, ARL3, FGFR1, PTPN2, CNTRL, EPHA7, ANKRD50, EIF4G3, MYL11, GATA4, GRIP1, BMP8A,
ATP6V1E1, TLR10, RAP2A, AFG2A, SLC30A4, KIF18A, CAV1, GDF9, CDK4, NUMB, INPP5D, RALB, FZD2, ERLEC1, DSG2, SSPN, FZD4, ACTR2, ACTR3C, FKBP6, LRIT1, THAP1, KDR, TNS2, RERG,
WNT9B, PTER, KHDRBS1, ALK, EPS15L1, SEC61B, PCDH11X, ATP13A3, ETNK2, ARHGEF28, MSN, CDKN3, SSH2, H3C1, MTHFR, RABGEF1, UBE2C, PPM1L, NEURL2, KDM6B, BMP8B, MYH9, EPHB4, IRS2, ALPL,
KDM6A, ITCH, UBE2O, HTR4, ANKRD17, VEGFA, PIK3R1, FLT4, CCNE1, METAP1, H3C12, TLR8, PSMC6, CD46, NCK1, FKBP1A, CASP3, GATA1, PDLIM3, DOCK4, CD63, OPRL1, RGS1, AGTR1, DTL,
PEF1, MAPK6, EGFLAM, PDGFRB, ACBD7, SNAP91, SLC16A14, SGK1, PPM1A, UBE2Z, CSNK2A2, SLC11A1, RHOJ, EP300, AP2A1, EZR, HSP90AA1, BZW1, SPATA25, DYRK3, DAAM1, GRID2IP, FCHO1, CMKLR2, GSK3A,
TRIB1, RHOQ, ALB, C8A, FLT1, PPA1, FZD7, RGS7, WNT5B, MAPK8, F11R, A1BG-AS1, PDLIM7, PKM, MAPK7, VGLL4, MPP3, FGF19, TRH, LPIN2, PTPN23, GNAI1, ABI1, ZNF518B, MYD88,
KIRREL3, CDH1, NCOA2, PLEKHA7, DERL2, ACOD1, CPLANE2, DAB2, LLGL1, MAP1LC3B, FKBP7, MPP7, DOK5, RAB12, HRAS, AP2A2, GJB2, ANKRD44, TNKS, POU5F1, PPM1K, APBA1, CARD10, RHEB, DERA,
FGF14, REM2, UBE2G1, TLR9, SAMD5, ITGB4, KIF5C, DPP7, MAPK9, TNK1, RHOC, CEP76, TRAF2, ENO1, WASL, HSPG2, CENPB, ENAH, PPP1R13B, ANKHD1, ZZEF1, ZBTB8A, MAPRE1, ESCO1, DIAPH2,
FHL2, KCNA5, CRYL1, GART, GDF11, MRAS, ARF4, PTPN6, TRPC6, ARL5B, MAPK4, COL4A5, PLCH1, MMP20, SH3GL1, TP53RK, PPP5D1P, CENPA, EFNA4, MDK, LEF1, ACTN1, TAB1, DIRAS1, UBE2L3,
TGFB1I1, PRKDC, GSTA1, DENND2C, SHC2, CRB2, DSP, H4C6, RHOBTB3, KDM5A, PPM1F, YWHAB, EPAS1, GIMAP8, GSTA2, PRKX, TEAD1, RASGRP3, RAB11B, IL10, PIGA, PDGFB, GAB2, CALML5, PLEKHD1,
GPR137B, TRIM23, GNRHR, LRGUK, ARL15, CENPF, BIRC2, SUFU, CFL2, MAPK1, ATXN2L, MYL9, RHBDL3, TRRAP, BDNF, PPT2, BMP10, TBX5, EPHB1, RAC1, GRIN2A, ITGB5, KIT, PTPRZ1, H3C4,
CLDN11, STK4, RGS13, UBR2, TRPV4, PLCD3, FMNL1, IGHV3-43D, SLK, CD59, PKLR, CDH2, GDF6, SKP1, RGS18, ZHX2, RAB5A, MAPK3, ACTG1, PRKACG, RGS14, LRRC59, TNK2, SH2D1B, PTEN,
ARL5C, PRKCI, WNT2, DVL2, BMP5, LMO7, DAPP1, COL4A2, FOS, RHOG, FNBP1, ACTB, H3C6, BMP2, RASD1, TPBG, FBXW11, TLN1, MCF2, SCRIB, RAB4A, GPC1, EEFSEC, PERP, EIF4G2,
CTBP1, PLCB4, TYRO3, PRUNE2, GDF10, AMH, UBE2E3, CHKB, JAM2, GRIP2, NCK2, H3C7, EPB41, SEMA4D, CTNNB1, TRAF7, LCK, RASL12, UBE2D3, EGF, PKN2, H3C10, ENO3, GCM2, PDZK1,
POTEF, ARL10, RAP1B, HBEGF, PTPRS, GNAI2, PRDM16, MYSM1, TRPC5, ARF3, FER, MED28, PASK, NECTIN3, VAV2, MYO7A, ARL17A, RABL2B, PRKCZ, PLCB1, SULT4A1, PTP4A2, ITGA1, LAT, CSF1R,
GPX8, ITGAV, TRPS1, TLR5, GSTA4, TSSK2, CETN1, AFAP1, ZNF106, UBE2U, ANXA5, KMT2C, DCC, GAB1, RAP1A, PTPN4, GNAL, FMN2, EGFR, HMGB2, RAB39B, PDZD2, H4C16, PTPRA, MMP8,
PPM1D, GIT2, RGS11, SAV1, NRG3, RASGRF1, ILKAP, RND2, ARHGEF1, VAV1, INHA, RIT1, FGFR2, ITGB1, KIF5B, ALG1L1P, ALG1, PRKAA2, WAS, KIF23, EPB41L3, CDC42, TRIB2, HIF1A, EPS8,
WNT2B, BMP3, CLIC5, TJP2, FGF21, DOK1, LATS2, ARPC1A, JAG2, TGFB3, RGS6, OCRL, CD86, ASTN1, RAB42, GYS1, ERBIN, LIMCH1, UBE2E1, GRIN2B, DUSP12, NFKBIA, UBE2A, SEC23B, VAPA,
RPS6KB2, PTPRQ, ELMO1, NOTCH1, KIRREL1, H3-3B, CD36, EPHB3, ARHGEF11, RHOBTB1, PLCB3, RHOH, SLC11A2, VPS37B, FKBP10, VPS35, ADAM10, RHEBL1, FRS2, WWTR1, TAMALIN, OS9
